Entotic cell death drivers, FerrDb: gene and evidence
Organism: Homo sapiens
Each line gives the evidence, then the gene.

Androgen receptor enhances entosis, a non-apoptotic cell death, through modulation of Rho/ROCK pathway in prostate cancer cells [AR promotes Rho, Rho promotes ROCK, ROCK promotes Entotic-cell-death; deduced; PMID 23775364] -> AR
Although apoptosis and entosis are morphologically and biochemically distinct, knockout of Bax and Bak, or inhibition of caspases, also inhibits entotic cell death and promotes survival and release of inner cells [CASP1 promotes Entotic-cell-death; deduced; PMID 34546352] -> CASP1
Although apoptosis and entosis are morphologically and biochemically distinct, knockout of Bax and Bak, or inhibition of caspases, also inhibits entotic cell death and promotes survival and release of inner cells [CASP10 promotes Entotic-cell-death; deduced; PMID 34546352] -> CASP10
Although apoptosis and entosis are morphologically and biochemically distinct, knockout of Bax and Bak, or inhibition of caspases, also inhibits entotic cell death and promotes survival and release of inner cells [CASP12 promotes Entotic-cell-death; deduced; PMID 34546352] -> CASP12
Although apoptosis and entosis are morphologically and biochemically distinct, knockout of Bax and Bak, or inhibition of caspases, also inhibits entotic cell death and promotes survival and release of inner cells [CASP14 promotes Entotic-cell-death; deduced; PMID 34546352] -> CASP14
Although apoptosis and entosis are morphologically and biochemically distinct, knockout of Bax and Bak, or inhibition of caspases, also inhibits entotic cell death and promotes survival and release of inner cells [CASP16P promotes Entotic-cell-death; deduced; PMID 34546352] -> CASP16P
Although apoptosis and entosis are morphologically and biochemically distinct, knockout of Bax and Bak, or inhibition of caspases, also inhibits entotic cell death and promotes survival and release of inner cells [CASP2 promotes Entotic-cell-death; deduced; PMID 34546352] -> CASP2
Although apoptosis and entosis are morphologically and biochemically distinct, knockout of Bax and Bak, or inhibition of caspases, also inhibits entotic cell death and promotes survival and release of inner cells [CASP3 promotes Entotic-cell-death; deduced; PMID 34546352] -> CASP3
Although apoptosis and entosis are morphologically and biochemically distinct, knockout of Bax and Bak, or inhibition of caspases, also inhibits entotic cell death and promotes survival and release of inner cells [CASP4 promotes Entotic-cell-death; deduced; PMID 34546352] -> CASP4
Although apoptosis and entosis are morphologically and biochemically distinct, knockout of Bax and Bak, or inhibition of caspases, also inhibits entotic cell death and promotes survival and release of inner cells [CASP5 promotes Entotic-cell-death; deduced; PMID 34546352] -> CASP5
Although apoptosis and entosis are morphologically and biochemically distinct, knockout of Bax and Bak, or inhibition of caspases, also inhibits entotic cell death and promotes survival and release of inner cells [CASP6 promotes Entotic-cell-death; deduced; PMID 34546352] -> CASP6
Although apoptosis and entosis are morphologically and biochemically distinct, knockout of Bax and Bak, or inhibition of caspases, also inhibits entotic cell death and promotes survival and release of inner cells [CASP7 promotes Entotic-cell-death; deduced; PMID 34546352] -> CASP7
Although apoptosis and entosis are morphologically and biochemically distinct, knockout of Bax and Bak, or inhibition of caspases, also inhibits entotic cell death and promotes survival and release of inner cells [CASP8 promotes Entotic-cell-death; deduced; PMID 34546352] -> CASP8
Although apoptosis and entosis are morphologically and biochemically distinct, knockout of Bax and Bak, or inhibition of caspases, also inhibits entotic cell death and promotes survival and release of inner cells [CASP9 promotes Entotic-cell-death; deduced; PMID 34546352] -> CASP9
Although apoptosis and entosis are morphologically and biochemically distinct, knockout of Bax and Bak, or inhibition of caspases, also inhibits entotic cell death and promotes survival and release of inner cells [BAK1 promotes Entotic-cell-death; validated; PMID 34546352] -> BAK1
Although apoptosis and entosis are morphologically and biochemically distinct, knockout of Bax and Bak, or inhibition of caspases, also inhibits entotic cell death and promotes survival and release of inner cells [BAX promotes Entotic-cell-death; validated; PMID 34546352] -> BAX
In all possible combinations of entotic structures, we found that the frequency of entotic death was reduced only when mTOR was depleted from host cells (Figure 4C), demonstrating that mTOR regulates entotic death by functioning within host cells and not within engulfed cells [MTOR promotes Entotic-cell-death; validated; PMID 34547144] -> MTOR
The reduction of entotic death by mTOR inhibition is rescued by depletion of the 4E‐BP1/2 proteins, suggesting that amino acid‐mTOR signaling exerts control over this process by regulating protein synthesis [EIF4EBP1 promotes Entotic-cell-death; validated; PMID 34547144] -> EIF4EBP1
The reduction of entotic death by mTOR inhibition is rescued by depletion of the 4E‐BP1/2 proteins, suggesting that amino acid‐mTOR signaling exerts control over this process by regulating protein synthesis [EIF4EBP2 promotes Entotic-cell-death; validated; PMID 34547144] -> EIF4EBP2
